Organism: Mus musculus
Source: miEAA, TransmiR Transcription factors precursor

microRNAs (24):
mmu-mir-15a mmu-mir-16-1 mmu-mir-1903 mmu-mir-1969 mmu-mir-450a-1 mmu-mir-450a-2 mmu-mir-450b mmu-mir-455 mmu-mir-5135 mmu-mir-542 mmu-mir-5618 mmu-mir-6236 mmu-mir-6359 mmu-mir-671 mmu-mir-6897 mmu-mir-6917 mmu-mir-6952 mmu-mir-6956 mmu-mir-7025 mmu-mir-7029 mmu-mir-7034 mmu-mir-7039 mmu-mir-7664 mmu-mir-7687

microRNA set: Prdm5
